# episodic ataxia type 5

Organism: Caenorhabditis elegans
Source: Alliance of Genome Resources disease annotations
Evidence codes: IEA electronic annotation

An episodic ataxia that is characterized by dysarthria and vertigo, develops in early childhood, and has material basis in autosomal dominant inheritance of mutation in the CACNB4 gene.

Associated genes (2):
- ccb-2 (SH3 domain-containing protein): implicated via orthology, IEA based on CACNB4 (Hsa)
- ccb-1 (Guanylate kinase/L-type calcium channel beta subunit domain-containing protein): implicated via orthology, IEA based on CACNB4 (Hsa)

Identifier: DOID:0050993
Synonyms: EA5
Parent terms: is a cerebellar ataxia; is a episodic ataxia
